# TG(18:1(11Z)/18:1(11Z)/22:6(4Z,7Z,10Z,13Z,16Z,19Z))

Organism: Homo sapiens
Source: Harmonizome dataset HMDB Metabolites of Enzymes
Set type: metabolite
Association: protein-metabolite associations by manual literature curation
Measurement: association by literature curation

Genes (34):
APOA1, APOA4, APOA5, APOB, APOC3, APOE, CD36, CEL, CES1, CETP, CPT1A, CPT1B, CPT2, DGAT1, DGAT2, LIPA, LIPC, LIPE, LIPF, LIPG, LPL, MGLL, MOGAT1, MOGAT2, MOGAT3,
MTTP, P4HB, PLB1, PNLIP, PNLIPRP1, PNLIPRP2, PNPLA3, PNPLA4, SLC27A1

Link: http://www.hmdb.ca/metabolites/HMDB49280
